Relations of Homo sapiens DCAF17 in MSigDB transcription factor motif sets, through Pathway Commons

DCAF17 has its expression controlled by IL10; MAX; MEF2A; MEIS1; MYC; MYOD1; POU2F1; REPIN1; SPI1; TCF3; TFAP4; TFCP2; TGIF1.